Organism: Mus musculus
Source: miEAA, GO Annotations indirect mature

microRNAs (20):
mmu-miR-30e-5p, mmu-miR-495-3p, mmu-miR-324-3p, mmu-miR-3470a, mmu-miR-804, mmu-miR-5125, mmu-miR-191-5p, mmu-miR-1896, mmu-miR-129-1-3p, mmu-miR-706, mmu-miR-3110-5p, mmu-miR-3087-3p, mmu-miR-1195, mmu-miR-3085-3p, mmu-miR-129-2-3p, mmu-miR-694, mmu-miR-3064-5p, mmu-miR-1192, mmu-miR-129-5p, mmu-miR-3089-5p

microRNA set: cellular response to dsDNA (GO:1990786)
